# molybdenum cofactor deficiency type B

Organism: Rattus norvegicus
Source: Alliance of Genome Resources disease annotations
Evidence codes: IEA electronic annotation

A molybdenum cofactor deficiency that has material basis in homozygous or compound heterozygous mutation in the MOCS2 gene on chromosome 5q11.

Associated genes (1):
- Mocs2 (molybdenum cofactor synthesis 2): implicated via orthology, IEA based on MOCS2 (Hsa), Mocs2 (Mmu), Mocs2B (Dme), nmrk-1 (Cel)

Identifier: DOID:0111163
Synonyms: combined deficiency of sulfite oxidase, xanthine dehydrogenase and aldehyde oxidase type B; MOCODB; MOCODB1; MOCOD type B; MOCS2-RELATED CONDITION; MOLYBDENUM COFACTOR DEFICIENCY B1
Parent terms: is a molybdenum cofactor deficiency
